Organism: Homo sapiens
Source: ChEA3 tissue library, retina
Content: genes co-expressed with the factor in samples of this tissue

Co-expressed genes (300):
LRBA, OXNAD1, TYW1B, DNAH14, RIMBP3C, PLLP, TSNARE1, NRSN1, PPEF2, EXOC4, H4C13, CH17-264B6.4, H3C6, H2BC14, SLC38A9, H2BC6, GUSBP9, H2AC18, MRPS30, H4C3, H2BC27P, AC007790.4, H2BC26, AC096949.1, H1-3,
GPR22, H4C4, H2AC8, PHB1P12, TTI2, ZNF394, AC005086.3, MSH3, PWWP2B, PARD3, H2BC8, ZFAT, NECAP1P2, TMEM209, ZNF484, RHBDD1, H2AC20, TYW1, RP11-211A18.2, KCNJ11, WDR74, STX19, RADIL, H2BC3, RP11-124L9.1,
RP11-351O1.4, QRSL1P3, AC004813.1, H2AC14, DMXL1, AC006195.2, PIK3R4, AP004289.2, NKD2, H2AC16, RP11-160A9.3, RP11-313P13.4, DCP2, GLRX5, CTD-2339M3.1, PMS2, GUSBP4, HSPE1P11, CSKMT, VPS13D, DHX30, FASTKD1, RP11-815J4.6, GPR52, RO60,
H4C5, OR9A2, AC083875.2, RP11-767L7.1, AP004290.1, SDHCP2, H3C11, RP11-211A18.1, THADA, WRAP73, CTD-2540L5.9, QSER1, CEP350, TRIM35, GPAT2, DDX18P5, MAN1A2, RP11-74E24.2, RP11-216N14.7, PRSS48, RP11-384B12.3, TAS2R18P, GUSBP2, RP4-800M22.2, RBM15,
RP11-506H20.2, HNRNPRP1, RP11-974F13.5, CTB-20D2.1, FABP7P1, LIN28AP1, AMBRA1, GUSBP3, RREB1, H3C12, FBXL4, KRT18P31, SDHAP3, RP4-814D15.1, PALS2, FAHD2B, RP11-576C12.1, RP11-731D1.1, KIAA1614, H2BC4, FAM185A, COG2, RP11-393I2.2, RP4-591B8.2, CTD-2060C23.1,
AARS2, TATDN1P1, TAS2R12P, TMEM14EP, EEF1B2P7, RPS15AP6, PIGFP2, RP4-635A23.3, RP11-486G15.1, LMBRD2, RP5-916O11.3, KNOP1P2, AP004289.1, ZNF687, GDAP2, RP11-482L11.1, RP11-2J18.1, RP11-21M7.2, FCF1P7, PTPDC1, DEGS2, RP11-673D15.7, ZCCHC7, JAG2, LLGL2,
ELFN1, H3C3, SRP72P2, RP11-532F6.2, AC079807.3, TAS2R46, BORCS5, NANOGP5, SUMO2P8, TAS2R13, MMP17, RP11-491H9.4, EXOC2, RP11-680L20.1, COP1, RP11-1415C14.3, H2AC6, PTPN4, KRIT1, WDR33, ZNF252P, TAS2R50, MDN1, RP3-472M2.2, RPL7P7,
AC104058.1, SLC25A33, DHTKD1, H3C1, C2orf42, RP11-95I19.2, RP3-466I7.1, H1-5, RP11-767L7.2, SSTR5, TNPO1P1, SNRPGP18, RBM22P4, SMARCE1P1, RP11-473O4.1, SRBD1, ZZZ3, RP11-312B8.2, PDSS1P1, ZNF644, RLIMP1, POGLUT2P1, RP11-174F8.1, ANGPTL3, RP11-262H14.5,
ATP8A2P2, ZRANB3, AC097721.1, RP11-603K19.1, SMU1, AC074367.1, HMGN1P7, LAP3P1, RP11-723O4.6, ZNF79, FAM135A, RP11-1174L13.2, CDKAL1, AC005042.2, RP11-474L11.5, ZNF141, AC159540.14, DIS3L2, RP5-849H19.2, RP11-346J10.2, HNRNPA1P68, TUSC1, POU5F1P4, TAS2R64P, RP13-1056D16.2,
RNF216P1, TAS2R63P, ELP3, RP11-235P11.1, RP11-631M6.3, ERCC6L2, MINDY4, SRMP2, RP11-18B3.2, RNF138P1, ZNF398, FCF1P5, RP11-820K3.4, RP4-728D4.3, RP4-633I8.3, SETP5, RP11-201O14.1, TSNAX-DISC1, ALG10, SP4, AC019070.1, AC073410.1, TAS2R19, AC003080.4, C10orf105,
H2BC5, ANKRD31, GJB7, TBC1D31, AFG2A, RP11-239C9.1, AC018442.1, RP11-420A21.1, UBAP2, H4C15, CHCHD4P5, LRRC8B, H2BC18, AMZ1, FAM185BP, BAG4, HMGB3P9, DUTP7, FAF1, HSPA4, RP11-288K12.1, RP3-509L4.3, GALNT11, RP11-253I19.4, PPP1R8P1,
SUMO2P18, OFD1P17, CDYL, KRT17P8, ETF1P2, RP11-631M21.7, H2AC4, RP11-1264N5.1, RP5-966M1.4, RANBP2, OSBPL9P4, RANBP17, H4C8, PRDX2P3, RPL23AP50, AC140076.1, ZDHHC23, RPS16P5, RP11-673D15.8, BIRC6, H1-2, ZBTB8OSP1, SFMBT1, RP4-809F4.1, TAS2R31

Transcription factor: KLF15 (KLF transcription factor 15)
